Organism: Homo sapiens
Source: Enrichr library Cancer Cell Line Encyclopedia
Set type: genes highly expressed in a cancer cell line relative to other lines
Resource: https://portals.broadinstitute.org/ccle/home

Genes (72):
- IL1B (interleukin 1 beta)
- IL23A (interleukin 23 subunit alpha)
- HCAR1 (hydroxycarboxylic acid receptor 1)
- TATDN2 (TatD DNase domain containing 2)
- JAGN1 (jagunal vesicle mediated transporter 1)
- OGG1 (8-oxoguanine DNA glycosylase)
- GSDMC (gasdermin C)
- ZP4 (zona pellucida glycoprotein 4)
- PHACTR3 (phosphatase and actin regulator 3)
- POLM (DNA polymerase mu)
- SEC13 (SEC13 homolog, nuclear pore and COPII component)
- LOC100128374
- KRT6C (keratin 6C)
- EMC3 (ER membrane protein complex subunit 3)
- CCL13 (C-C motif chemokine ligand 13)
- MKRN2 (makorin ring finger protein 2)
- RNASE7 (ribonuclease A family member 7)
- LOC415056
- ZC3H12A (zinc finger CCCH-type containing 12A)
- SLC22A1 (solute carrier family 22 member 1)
- LOC100505797
- SLC37A2 (solute carrier family 37 member 2)
- SPRR1B (small proline rich protein 1B)
- NOX4 (NADPH oxidase 4)
- SPRR2A (small proline rich protein 2A)
- RASIP1 (Ras interacting protein 1)
- FAT3 (FAT atypical cadherin 3)
- ARPC4 (actin related protein 2/3 complex subunit 4)
- LOC100507525
- LINC00460 (long independently transcribed non-coding RNA 460)
- TMPRSS11D (transmembrane serine protease 11D)
- LOC100506403 (uncharacterized LOC100506403)
- IL36G (interleukin 36 gamma)
- ARHGDIA (Rho GDP dissociation inhibitor alpha)
- NETO1 (neuropilin and tolloid like 1)
- RASGRF1 (Ras protein specific guanine nucleotide releasing factor 1)
- ATG7 (autophagy related 7)
- CCN6 (cellular communication network factor 6)
- PCDHGB6 (protocadherin gamma subfamily B, 6)
- XDH (xanthine dehydrogenase)
- CSF2 (colony stimulating factor 2)
- BRK1 (BRICK1 subunit of SCAR/WAVE actin nucleating complex)
- GJB5 (gap junction protein beta 5)
- CSF3 (colony stimulating factor 3)
- PCDH19 (protocadherin 19)
- RPUSD3 (RNA pseudouridine synthase D3)
- BRPF1 (bromodomain and PHD finger containing 1)
- TBC1D29P (TBC1 domain family member 29, pseudogene)
- TAMM41 (TAM41 mitochondrial translocator assembly and maintenance homolog)
- WNT7A (Wnt family member 7A)
- APOBEC3F (apolipoprotein B mRNA editing enzyme catalytic subunit 3F)
- IRAK2 (interleukin 1 receptor associated kinase 2)
- LOC100507392
- C1orf74 (chromosome 1 open reading frame 74)
- IL1A (interleukin 1 alpha)
- C15orf32 (chromosome 15 putative open reading frame 32)
- LOC285954
- KRT6B (keratin 6B)
- E2F3 (E2F transcription factor 3)
- PICSAR (P38 inhibited cutaneous squamous cell carcinoma associated lincRNA)
- THUMPD3 (THUMP domain 3 tRNA guanosine methyltransferase)
- CXCL6 (C-X-C motif chemokine ligand 6)
- C1QTNF1 (C1q and TNF related 1)
- TUBA8 (tubulin alpha 8)
- ESX1 (ESX homeobox 1)
- LHFPL4 (LHFPL tetraspan subfamily member 4)
- RAF1 (Raf-1 proto-oncogene, serine/threonine kinase)
- SAP30BP (SAP30 binding protein)
- KCNJ15 (potassium inwardly rectifying channel subfamily J member 15)
- MTMR14 (myotubularin related protein 14)
- LOC401052
- FAM185A (family with sequence similarity 185 member A)

Set: 5637 URINARY TRACT
